Organism: Sus scrofa
Source: Gene Ontology annotations
Aspect: biological process
Evidence codes: IEA electronic annotation

Genes annotated directly (1):
- MYMK (myomaker, myoblast fusion factor): involved in, IEA

GO term: positive regulation of skeletal muscle hypertrophy
Any process that activates or increases the frequency, rate or extent of skeletal muscle hypertrophy.
Identifier: GO:1904206
Synonyms: up regulation of skeletal muscle hypertrophy; up-regulation of skeletal muscle hypertrophy; upregulation of skeletal muscle hypertrophy
Parent terms: is a positive regulation of muscle hypertrophy; is a positive regulation of muscle adaptation; is a regulation of skeletal muscle hypertrophy
Regulates: positively regulates skeletal muscle hypertrophy
